bosutinib
Homo sapiens, DrugCentral

Targets (199):
- AAK1: pKd 5.64; kinase
- ABL1: inhibitor; mechanism of action; pKd 10.54; kinase
- ABL2: pKd 8.82; kinase
- ALK (ALK receptor tyrosine kinase): pKd 6.16; kinase
- ANKK1: pKd 5.68; kinase
- AXL (AXL receptor tyrosine kinase): pKd 7.28; kinase
- BCR: pIC50 7.7; kinase
- BLK: pKd 8.48; kinase
- BMP2K: pKd 6.46; kinase
- BMPR2: pKd 6.24; kinase
- BMX: pKd 6.7; kinase
- BTK: pKd 8.32; kinase
- CAMK1D: pKd 6.26; kinase
- CAMK2A (calcium/calmodulin dependent protein kinase II alpha): pKd 5.35; kinase
- CAMK2G: pKd 5.44; kinase
- CAMKK2: pKd 6.11; kinase
- CASK: pKd 6.08; kinase
- CDK14: pKd 5.85; kinase
- CDK15 (cyclin dependent kinase 15): pKd 5.8; kinase
- CDK16: pKd 5.62; kinase
- CDK7: pKd 5.92; kinase
- CHEK1 (checkpoint kinase 1): pKd 5.52; kinase
- CHEK2 (checkpoint kinase 2): pKd 6.92; kinase
- CIT: pKd 5.62; kinase
- CLK1 (CDC like kinase 1): pKd 6.22; kinase
- CLK2: pKd 5.77; kinase
- CLK3: pKd 6.52; kinase
- CLK4: pKd 5.49; kinase
- CSF1R: pKd 6.42; kinase
- CSK: pKd 7.49; kinase
- CSNK1A1: pKd 6.55; kinase
- CSNK1A1L: pKd 5.59; kinase
- CSNK1D (casein kinase 1 delta): pKd 6.62; kinase
- CSNK1E: pKd 6.96; kinase
- DCLK3: pKd 5.27; kinase
- DDR1: pKd 6.92; kinase
- DDR2: pKd 6.85; kinase
- DMPK: pKd 7.04; kinase
- DSTYK: pKd 6.42; kinase
- EGFR (epidermal growth factor receptor): pKd 7.74; kinase
- EIF2AK1: pKd 6.2; kinase
- EIF2AK4: pKd 6.57; kinase
- EPHA1: pKd 5.64; kinase
- EPHA2: pKd 7.74; kinase
- EPHA3: pKd 8.24; kinase
- EPHA4: pKd 7.74; kinase
- EPHA5: pKd 7.57; kinase
- EPHA6: pKd 5.96; kinase
- EPHA8: pKd 8.05; kinase
- EPHB1: pKd 7.48; kinase
- EPHB2: pKd 8.08; kinase
- EPHB3: pKd 6.68; kinase
- EPHB4 (EPH receptor B4): pKd 8.04; kinase
- EPHB6 (EPH receptor B6): pKd 5.52; kinase
- ERBB2 (erb-b2 receptor tyrosine kinase 2): pKd 5.6; kinase
- ERBB3 (erb-b2 receptor tyrosine kinase 3): pKd 9.11; kinase
- ERBB4: pKd 7.59; kinase
- FER: pKd 6.44; kinase
- FES: pKd 6.48; kinase
- FGR: pKd 8.2; kinase
- FLT3: pKd 6; kinase
- FRK: pKd 8.85; kinase
- FYN (FYN proto-oncogene, Src family tyrosine kinase): pKd 7.96; kinase
- GAK: pKd 8.89; kinase
- GRK4: pKd 5.31; kinase
- GRK7: pKd 5.77; kinase
- HCK: inhibitor; mechanism of action; pKd 8.47; kinase
- HIPK1: pKd 6.28; kinase
- HIPK2: pKd 5.72; kinase
- HIPK3: pKd 5.49; kinase
- HIPK4: pKd 6.89; kinase
- HUNK: pKd 5.3; kinase
- IKBKE: pKd 7.28; kinase
- IRAK1: pKd 6.22; kinase
- IRAK4: pKd 6.44; kinase
- ITK: pKd 5.77; kinase
- JAK2: pKd 5.96; kinase
- JAK3: pKd 5.92; kinase
- KIT: pKd 7.14; kinase
- LCK: pKd 9.23; kinase
- LRRK2: pKd 6.3; kinase
- LTK: pKd 5.52; kinase
- LYN: inhibitor; mechanism of action; pKd 8.38; kinase
- MAP2K1: pKd 7.72; kinase
- MAP2K2: pKd 8; kinase
- MAP2K3: pKd 5.59; kinase
- MAP2K4: pKd 5.59; kinase
- MAP2K5 (mitogen-activated protein kinase kinase 5): pKd 8.09; kinase
- MAP2K6: pKd 5.89; kinase
- MAP2K7: pKd 5.28; kinase
- MAP3K1: pKd 5.36; kinase
- MAP3K11: pKd 5.57; kinase
- MAP3K12: pKd 6.17; kinase
- MAP3K13: pKd 6.32; kinase
- MAP3K19: pKd 7.8; kinase
- MAP3K2: pKd 7.52; kinase
- MAP3K20: pKd 7.1; kinase
- MAP3K3: pKd 7.27; kinase
- MAP3K4: pKd 6.96; kinase
- MAP3K7 (mitogen-activated protein kinase kinase kinase 7): pKd 7; kinase
- MAP3K9: pKd 5.57; kinase
- MAP4K1: pKd 7.82; kinase
- MAP4K2: pKd 8.51; kinase
- MAP4K3: pKd 8.29; kinase
- MAP4K4: pKd 8.09; kinase
- MAP4K5: pKd 9.3; kinase
- MAPK7: pKd 5.64; kinase
- MAST1 (microtubule associated serine/threonine kinase 1): pKd 6.46; kinase
- MATK: pKd 5.24; kinase
- MERTK: pKd 6.96; kinase
- MET (MET proto-oncogene, receptor tyrosine kinase): pKd 5.66; kinase
- MINK1: pKd 8.49; kinase
- MST1R: pKd 5.2; kinase
- MYLK: pKd 6.31; kinase
- MYO3A: pKd 5.21; kinase
- MYO3B: pKd 5.64; kinase
- NEK11: pKd 6.19; kinase
- NEK2 (NIMA related kinase 2): pKd 5.8; kinase
- NIM1K: pKd 5.82; kinase
- NLK: pKd 5.66; kinase
- NPM1: pIC50 6.82; kinase
- NTRK1: pKd 5.51; kinase
- NTRK2: pKd 5.92; kinase
- NTRK3: pKd 5.47; kinase
- NUAK1: pKd 5.23; kinase
- NUAK2: pKd 6.66; kinase
- PAK1: pKd 5.64; kinase
- PAK2: pKd 5.72; kinase
- PAK3: pKd 5.24; kinase
- PDGFRA: pKd 5.29; kinase
- PDGFRB: pKd 6.7; kinase
- PHKG1: pKd 6.47; kinase
- PHKG2: pKd 5.89; kinase
- PIP5K1A: pKd 5.48; kinase
- PKMYT1: pKd 6.46; kinase
- PKN1: pKd 5.54; kinase
- PKN2: pKd 5.49; kinase
- PLK1: pKd 5.74; kinase
- PLK2 (polo like kinase 2): pKd 6.02; kinase
- PRKAA1: pKd 5.41; kinase
- PRKCD: pKd 5.8; kinase
- PRKCE: pKd 5.62; kinase
- PRKCQ: pKd 6.04; kinase
- PRKD3: pKd 5.34; kinase
- PTK2: pKd 6.24; kinase
- PTK2B: pKd 6.41; kinase
- RET: pKd 5.42; kinase
- RIOK1 (RIO kinase 1): pKd 5.66; kinase
- RIOK3: pKd 5.8; kinase
- RIPK2: pKd 5.43; kinase
- ROCK1: pKd 6.06; kinase
- ROCK2 (Rho associated coiled-coil containing protein kinase 2): pKd 6.44; kinase
- RPS6KA2: pKd 5.49; kinase
- RPS6KA3: pKd 5.92; kinase
- RPS6KA6: pKd 5.57; kinase
- RPS6KB1: pKd 6.18; kinase
- SIK1: pKd 7.52; kinase
- SIK2: pKd 7.54; kinase
- SIK3: pKd 7.19; kinase
- SLK: pKd 8.33; kinase
- SRC: inhibitor; mechanism of action; pKd 9; kinase
- SRMS: pKd 7; kinase
- SRPK3: pKd 5.41; kinase
- STK10: pKd 8.15; kinase
- STK24: pKd 6.42; kinase
- STK25 (serine/threonine kinase 25): pKd 6.05; kinase
- STK26: pKd 7.43; kinase
- STK3: pKd 6.43; kinase
- STK32A: pKd 5.74; kinase
- STK33: pKd 7.43; kinase
- STK35: pKd 8.7; kinase
- STK36: pKd 6.24; kinase
- STK39: pKd 5.43; kinase
- STK4: pKd 6.72; kinase
- SYK: pKd 6.54; kinase
- TAOK1 (TAO kinase 1): pKd 5.89; kinase
- TAOK2: pKd 5.72; kinase
- TAOK3: pKd 6.47; kinase
- TBK1: pKd 6.6; kinase
- TEC (tec protein tyrosine kinase): pKd 5.49; kinase
- TEK: pKd 5.41; kinase
- TIE1: pKd 5.54; kinase
- TLK1: pKd 6.24; kinase
- TLK2: pKd 5.68; kinase
- TNIK (TRAF2 and NCK interacting kinase): pKd 7.51; kinase
- TNK2: pKd 7.54; kinase
- TNNI3K (TNNI3 interacting kinase): pKd 6.77; kinase
- TSSK1B: pKd 5.34; kinase
- TXK (TXK tyrosine kinase): pKd 7.14; kinase
- TYK2: pKd 5.35; kinase
- TYRO3: pKd 7.21; kinase
- ULK1: pKd 5.92; kinase
- ULK2: pKd 6.35; kinase
- ULK3 (unc-51 like kinase 3): pKd 6.34; kinase
- VRK2: pKd 6.15; kinase
- WEE1: pKd 6.29; kinase
- WEE2: pKd 7.03; kinase
- YES1: pKd 8.4; kinase
- ZAP70: pKd 5.8; kinase
